Organism: Homo sapiens
Source: Enrichr library BioPlex 2017
Set type: proteins that physically interact with the named protein or belong to its complex
Resource: http://bioplex.hms.harvard.edu/

Genes (33):
B3GAT3, CLEC12A, COG6, CUX1, FAM171B, GOSR1, GOSR2, GTF3C1, GTF3C2, GTF3C3, HAUS1, MRAP2, NAPG, NBAS, SEC22B, STX11, STX12, STX18, STX3, STX4, STX5, STX7, STX8, STXBP5, STXBP6,
TMEM200A, TPCN2, TSPAN3, VAMP3, VAMP4, VAMP8, VTI1A, VTI1B

Gene set: STX6
